TLE3 (TLE family member 3, transcriptional corepressor) (part 1 of 6)
Homo sapiens, GTRD 20.06

Method: at least one ChIP-seq meta-cluster of the factor in the promoter, -1000 to +100 bp from the transcription start site

Bound genes (14738):
SFTA1P, COL4A4, SLC52A3, UNC45A, ENSG00000172912, SUCO, TINAGL1, ZNF800, ENSG00000239445, DLX6, SELENBP1, PANK1, HGFAC, ARHGEF11, ENSG00000234685, PNMT, NNMT, ACIN1, TRIP6, CIRBP, UBIAD1, PPP1R15A, EREG, C4orf36, POLN,
GLB1L2, C9, ENSG00000245526, TBC1D25, EFNB2, ENSG00000204670, FBXL5, FRA10AC1, ENSG00000250071, LIMS1-AS1, STX10, CREB3L4, RBM6, ZNF696, ENSG00000263648, C2CD4A, SETD2, ENSG00000249776, MAP7, IGHV3-42, RAB27B, RUNDC1, KRT23, SART3, HNRNPD,
SCNN1D, JUN, RN7SL635P, PRKX, MIR3173, PEX3, PRPF39-DT, C9orf72, TUBB4B, S100A1, MARCHF6, SDK2, SULT1A1, MIR570, AL157937.1, ZNF195, TRAPPC5, E2F7, EPHX3, ARHGDIG, INPP4B, FASN, RNU6-925P, AFAP1L2, ENSG00000270562,
CRLF3, FLJ46284, CPXM1, TMLHE, ENSG00000281348, MTFR2, ENSG00000271078, CIB4, ENSG00000259827, NGLY1, TYK2, LINC01844, ARRDC3, CASK, SPATS2, FHL3, GRHPR, ESPNL, DYNAPP2, SMURF2, CWF19L1, LOC105378933, HELLS, SMUG1P1, AL049594.1,
POLR3B, RPL31P43, PSMA4, GRB7, RPP21, NEK11, ENSG00000251614, MOV10, PLEKHG5, WASHC5, SAPCD2, CEBPA-DT, GPR180, SMIM29, LINC02297, NUP160, DNAJB4, IDI2, RPGRIP1L, ENSG00000267322, AC080078.1, KLK11, MPHOSPH9, PTAFR, PRRT1B,
ENSG00000224407, PRKAA1, RAF1, TNFRSF10B, TAF2, ENSG00000279305, AL359710.1, GABBR1, CLCA2, NDE1, AL590787.1, FLOT2, KCNV1, RETREG3, ENSG00000235494, AC093496.1, NPW, DYNC1LI2, TENT5B, SMAD5-AS1, PDE7B-AS1, ENSG00000267582, MTCP1, ENSG00000253330, ADAMTSL3,
ENSG00000279993, SBF2, DHX15, WDR7, CITED1, RHBDD2, KIAA1586, MT-TV, RAB30, ENSG00000258896, RP2, LINC01748, KRT89P, AL161937.1, SCUBE1, HERC6, ENSG00000215110, LRRN3, GFER, PPFIA2-AS2, ENSG00000260352, TGFBI, SLC25A36, LRRK2, MMP2,
SESN1, FGF13, CHD3, ENSG00000255835, AC068205.2, AL049796.1, ENSG00000233830, TXNDC5, KAT7, TRIM62, PIK3CB, ZNF669, AC092687.2, EIF5A2, CD40, RNU6-681P, MCU, PPARGC1A, LOC124904890, PCNP, SIN3B, ZNF366, ENSG00000270504, UBXN2B, NEMP2,
MNS1, ZNF24, HEY2, NMI, CTSH, SHROOM2, SF3A3, SLC30A10, PARP1, LINC02265, NLGN1-AS1, OGFRL1, TACC3, COX6C, BRWD3, SBNO1, SORBS2-AS1, CMC4, MIR4512, RPH3AL, SRRM3, ENSG00000239280, LEF1-AS1, TIGD1, PIMREG,
AC123595.1, SMIM31, APLN, ATP6V1C1, AC027698.1, PRPF19P1, BAK1, ZMYND8, GPATCH2L, AC008569.1, C3, POFUT3, ITGB5, ENSG00000270729, AP3B2, LOC100421622, TMEM176A, ENSG00000267852, ENSG00000279329, MAK, LINC00343, TSC22D3, MAGT1, RHEX, ENSG00000231802,
IMPDH2, AC233992.3, FSCN2, C4orf33, RF02164, ENSG00000227028, GULP1, BPIFC, ALG13, SDSL, STX16-NPEPL1, G6PD, LOC105376713, TFEC, RNU6-951P, PGPEP1, LSM6, RPL21P74, IDUA, LRRC49, DCST2, NFE2, QSOX1, CAPZA2, TMTC3,
PPP2R1A, KCTD2, MAGOH, CPEB2, ENSG00000277524, TOX-DT, ENSG00000258017, GOLM2, LRRC58, RBM48, AC009093.6, IPCEF1, ENSG00000276418, ENSG00000228340, STX1A, ENSG00000230990, ZNF594, PTCH1, PPM1F, AC093227.1, RPS3AP9, PLK1, COX7A2, MINDY2, LOC105369728,
RBP4, MTMR9, MLH3, AC093627.3, PIEZO2, LRRC51, ZNF395, NENFP3, USP38, ENSG00000225728, FAM111A-DT, GTF3C6, WASHC2C, POLR2K, BRIX1, A1BG, ENSG00000259354, AL353803.4, SLC9A6, SYNGR4, LEKR1, AC010336.2, HILPDA-AS1, CD4, LOC124904802,
MCUB, CD55, CDH23-AS1, TOR1A, YTHDF2, RPL37A, ENSG00000186854, GPR39, THSD4, MTG2, MIR933, CDC42EP2, RMND1, HMG20A, SNORA28, IVL, AL365203.2, ENSG00000251161, OAZ2, SLC2A3, RNU6-125P, SKOR1-AS1, ENSG00000280104, LOC105374171, RN7SL184P,
MSMP, PRR11, LGALS9B, CXXC5, TMEM37, SLC39A11, PDLIM2, ZDHHC7, SLC25A12, ENSG00000232874, POU2F1, POLR2M, KLHL32, AC084018.1, MIR4455, MRPL3, MRPL41, DCUN1D5, AC013565.3, ENSG00000282278, CASC9, S100A9, AC108136.1, SLC12A2-DT, ENSG00000276706,
RDH10-AS1, TBC1D14, DR1, BARHL1, ANKRD37, LATS1, BZW1, PAXBP1, SEC23B, DYSF, AC008522.1, H2AC20, TNFRSF1A, APEX2, KDM4D, NUTM2A-AS1, IL4I1, SNRPE, TP53I3, MEAF6, FNDC3A, ENSG00000225442, XRCC2, SH3BP1, DLGAP1,
SOCS3-DT, AC067751.1, ENSG00000260706, RCOR2, GPC4, YAF2, ENSG00000238048, ENSG00000264300, CCDC85B, PSMD12, DEXI, MIR4289, GTPBP2, MEMO1, ENSG00000237259, ENSG00000230695, MANEA-DT, ENSG00000235491, NPAS1, PIERCE2, IL19, AL355297.2, ARHGEF37, ENSG00000178636, DNAH11,
CCDC167, LINC00687, RWDD1, NALCN-AS1, ZNF700, COL17A1, ACSM2A, FSHB, ZNF470-DT, YJU2, MRPS27, SLC39A2, PLPP4, CALM2, ENSG00000253893, BPIFA1, SPEG, DNAJC19, ENSG00000237936, SRFBP1, LINC01695, YPEL3, NEFL, MYL12A, OAS1,
RNA5SP442, AC242426.2, MAB21L4, DNAJB5-DT, AC006483.2, TPRXL, NHSL2, ENSG00000244730, PPP1R3E, OR7A5, MRPS28, ENSG00000205682, CNDP2, MARK3, ENSG00000232073, NCOA7, NPFFR2, SYDE2, PCGF1, GHRH, IWS1, NR2F1-AS1, MT-TW, ENTREP3, NDST4,
DXO, C10orf67, AC012508.2, COL13A1, KLK2, ENSG00000254027, ENSG00000243280, MTND4P6, PCSK4, LINC01781, FIP1L1, RN7SKP193, AFF3, ENSG00000234001, GPT2, PACC1, TGIF1, USP33, TM4SF1, DNAH5, OR8U1, ENSG00000244490, SBDSP1, MED13L, AL807752.3,
LOC124904522, ENSG00000255966, ENSG00000228328, ENSG00000229167, SPECC1L, ENSG00000264187, YTHDF1, RASGRP2, FOCAD-AS1, LRP10, ENSG00000267750, ILRUN-AS1, AC012065.1, RPLP0, ATAD3B, NEBL, LOC107986163, RASSF4, MIR3165, IGBP1P5, BIN1, PTGES3L-AARSD1, ZNF333, PMS2P4, GRIA1,
LRRN4, MAD2L1BP, VDAC1, RN7SL817P, ENSG00000232528, ENSG00000280232, LINC01485, IGF2BP2, CLDN22, VMA12, TAX1BP1-AS1, MIR1183, COL1A1, COQ7, AC090503.2, AC087623.3, LOC124901122, OR51C4P, ENSG00000260000, ENSG00000279005, DCLRE1C, PLEKHM1P1, CCL26, FAM120A, AC009403.2,
TRIM65, ENSG00000250666, TXNDC9, FXR1, ENSG00000253379, AL139254.1, LOC102723324, TBC1D1, AC010997.3, ITGB1, GSTO3P, EDN2, P4HTM, TGIF2, MAFA, GPN3, SLEAR, LY6K, SNORA60, TEKT3, ITSN1, HMGN3, TFAP2C, EPN1, PPARG,
CETP, OR5M6P, GRIP2, RPN2, MIR27A, LOC100533628, AL162171.1, BAP1, CCDC90B, HCCAT5, ENSG00000231566, ENTPD7, FNDC1-IT1, SLC35F1, KRT12, LUM, PPP1R3C, WWTR1-AS1, NCAM2, ENSG00000250362, KLHDC8A, SUSD1, ENSG00000268790, GBA3, ENSG00000215447,
LCT, PCDH15, UVRAG, ENSG00000273015, SYT14, AGL, LINC01634, ENSG00000260087, PPP1R37, RBBP8NL, SNCG, SAMD12, THAP10, P4HB, TTC4, CLIC3, ARAP3, CMIP, NAB1, MICAL2, UNC5B-AS1, OVOL1-AS1, ENSG00000228848, PPP1R13B, CEPT1,
ACCS, LOC124904544, FCF1, CD8A, RAB11B, PLAAT3, UHMK1, LINC00863, HOMEZ, MMP13, MMACHC, STAU1, LINC01291, SLC19A3, SUCLG2-DT, ZNF200, ENSG00000226247, PPP1R9A, OMA1, NUP35, MTFR1L, RRS1, ENSG00000120709, ISL1-DT, AHCYL1,
PMEL, TOR4A, ENSG00000233766, MACO1, KXD1, PLXNA3, XAGE5, PIGF, ASPSCR1, VPS45, RPRM, ENSG00000279530, ENSG00000251537, LOC124904039, UCHL3, AP003174.1, PRP4K, ENSG00000179101, SCD, VIPR1, UGP2, ENSG00000266501, ETV2, MPDZ, JUP,
CDK7, AC005920.1, KCTD8, ZNF436, PDPR2P, KAZALD1, TPRA1, CLDN3, ZNF775, VEGFB, GFAP, AL353708.1, ENSG00000234678, AC023158.2, ISM1, SPAG16, AMZ2, AC083801.2, PLCXD3, CLN8, WIPI1, PIM1, ENSG00000280194, ENSG00000274293, HR,
POPDC1, C11orf86, DNAI3, MIR887, SIRT7, CCDC66, GTSF1, ATP8A2P2, CCT6B, COX20, KCNIP3, AL117335.1, LOC124903629, YTHDC1, NIPSNAP2, ENSG00000248903, LINC01787, ZSCAN18, FBXO34-AS1, TCIRG1, BX470209.1, MALRD1, ENSG00000234784, BLTP3A, PTEN,
AMACR, SULT1E1, TMEM70, RTKN2, CARF, EIF3M, AC096920.1, VCL, RPL35P1, ENSG00000271853, EPB41L2, LRP11, LOC124906209, WDR48, MIR378D2HG, CPEB3, CKAP2-DT, ENSG00000233255, RSAD1, ZNF343, MYO5BP2, SNORA49, ENSG00000235285, IRX2, AGBL4,
PALM, ZBTB20-AS1, SFXN4, THADA, TERF1, CBX1, HERC4, AC091271.1, LINC03017, EXOSC8, AL139099.1, RPL21P7, HSPBAP1, ENSG00000251209, NLE1, PLSCR5, LINC02753, AOX1, ANO4, PTK6, RPL5P7, MRPS15, RNA5SP21, AC136424.2, AC005154.4,
AL731684.1, LOC124900520, FA2H, TMEM263, DUSP4, TUBAP10, AL137001.1, NOL11, PAQR8, TBX3, CCL20, LOC105374971, RNA5SP309, ITPK1, ENSG00000246095, AC093152.1, SORL1, UBL4A, AC004771.3, CDAN1, ZBTB40, RFX8, FBXO43, RAB38, ZG16B,
ENSG00000267324, RPL26P11, AK6, TRMT5, CHST3, MIR578, SEMA3B, SLC9A8, AC092265.1, GOLGA1, LINC01925, MGC16275, RNU7-195P, TRPV3, ZCWPW1, ENSG00000233117, LINC00293, ENSG00000270132, MAX, GASK1B, EGLN3, TOR1B, CKAP2, EPHA2, PEX11A,
ESRRG, APLNR, POLR2J, MYO1B-AS1, FNDC3B, ARPC5L, HOXA2, LINC01878, LINC01479, CDC34, SIK2, RNU6-40P, CPNE4, SEC63, LINC02841, MIR5700, ST6GALNAC4, PRELID3A, PPIC, PRKAB1-AS1, MTARC2, PCDHAC1, HSPA1B, ANKFN1, ZNF814,
ENSG00000280277, ELMOD1, PUF60, LINC01503, SPG21, ZNF561, NEUROG2, RNU6ATAC15P, ENSG00000243193, MORN3, AC006159.2, ENSG00000271482, CAPS, AC080013.3, MID2, CRIPTO, IMPA2, S100A13, EIF4G1, IFT54, AC079790.1, LINC01909, HNRNPU, XIST, ANAPC11,
ENSG00000225813, ENSG00000280163, CCDC88C, LINC02944, SLC34A1, SYNM, LOC100422399, PXK, AZIN1, ADGRA2, CSRNP2, MARCO, RNU6-886P, SLC27A4, DHRS12, DDX19B, PDP1, RBL1, MIR4634, AC011518.1, ENSG00000257763, KLKB1, PRKAG2, CCDC82, CFAP97,
TPM3, SLC2A1, MPV17L2, SEC24B-AS1, FLG-AS1, RBMY2JP, PARM1, LINC01111, TRMT1, ENSG00000277830, LINC02293, IKZF2, CALM3, USP45, RPSA, ENSG00000170919, ENSG00000225760, LOC124900539, OSGEP, FBXO21, DHH-AS1, MIDEAS, LINC02624, RBM45, ITGB6,
ENSG00000272407, B4GALT4, CLDN4, ENSG00000257847, DAGLB, KIAA1191, PRMT7, SCIRT, UBE2F-SCLY, LINC01812, AVPI1, GABARAPL1, MED24, AC080075.1, FASTKD3, SLC25A15, ZNF8-ERVK3-1, VSNL1, PNRC2, COG3, MIR5684, ZGPAT, RNA5SP174, IRAK2, CCL28,
LIG1, SERGEF, LMNTD2, HSPA12A, HSPE1, ENSG00000255899, INMT, ENSG00000237439, ZNF649, HACL1, ENSG00000233868, SPRR1B, TRAPPC9, BRWD1, PDK3, RC3H2, ATF1, GLIPR1, SPNS3, FKBP8, TOX, ENSG00000279040, A2ML1, AL359764.1, DGKB,
SNHG1, TMEM38B, CUX1, CCDC33, HSPA8, ARV1, IGLV3-21, ENSG00000145391, BCL2L1, PGAP3, RAP1GAP, PLCZ1, ENSG00000249312, BNIP2, ZNF250, CCDC146, ASXL1, PSMB7, LOC124906712, SPINK2, CASTOR2, METAP1, GXYLT1, AL121929.1, RPL19P14,
AL132796.1, TNFSF15, ENSG00000281126, RNF115, VPS18, TEAD2, CLCA4, MIR7156, HSD17B4, PRDX4, MAZ, ZMIZ1-AS1, KRT10-AS1, CLASP1, SPPL2A, AMOTL1, ENSG00000256500, ENSG00000278144, TAOK3, ENSG00000258793, ENSG00000255663, MIA2, SERPINF1, DIPK1A, FBXL20,
FDPSP9, ENSG00000215790, ENSG00000227946, CA2, AC084125.1, AC131254.2, FSTL4, ZNF609, PTCSC2, AC007686.3, CST3, CHEK1, ENSG00000235924, CNPY4, AL353771.1, ASAP1, ENSG00000283511, RN7SL41P, LOC100505985, EIF1B, KCNB1, DGUOK-AS1, RPS17, LXN, ENSG00000249774,
ALDH7A1, ASXL2, LDLRAP1, ENSG00000272172, DONSON, ENSG00000133961, AL354694.1, MTMR7, CADM1, RNA5SP29, IBA57, GOT1-DT, GLP2R, EPN3, DIAPH3, ANP32A, CMBL, ZNF567, ITGB3BP, NMNAT1, LIN54, AC090692.1, CAVIN3, RIPOR2, F2,
TMEM167B, KLF4, NFYC, SYCP2L, TEP1, TMEM165, RNU6-1073P, ZNF547, COX6CP5, ENSG00000267162, AGK-DT, EEF2K, TOM1, MIR34AHG, KCTD18, CLDND1, AC243773.2, NWD1, AL157938.2, TMEM100, ENSG00000233797, GTF2IRD1, TCP11, WDR17, ADGRE5,
UPF3A, ENSG00000248050, UQCRB, PPM1D, LINC03146, AKR1A1, FOXM1, AC007620.2, BEND6, ENSG00000227248, RABGGTA, AC008966.2, NUP50-DT, LMBR1, ENSG00000257252, MT-TY, KCMF1, ETV6, HGS, ENSG00000244167, AL157392.5, ANP32AP1, SLC25A37, CHDH, VGLL4,
HDAC5, HAUS1, LINC02742, MIR1238, ENSG00000248334, TUFT1, PPP4R3A, USP6NL, TFAP2A, IL11, FLT3LG, TSTD3, EHBP1, EGR4, LCTL, CLVS1, ZFR, GPBP1L1, PDCL, CCDC9B, POLE4P1, XRCC6P2, ENSG00000261759, DYRK2, TESK1,
AC013546.1, SIRPG, STMP1, GPR78, ENSG00000278324, MIR6722, SPATA24, ENSG00000250929, STK17B, AC022034.4, PIWIL2, TMEM263-DT, CPLANE1, LINC00907, AC009812.1, DGKZ, THBS4, LOC107986375, TBC1D2B, MEIS2, FBXO22, BPIFB4, PRKD2, RBMX, SNHG26,
HPD, HAP1, ENSG00000239899, AC108863.2, TRIP12, DNAJC30, AC009522.1, PRUNE1, AC105384.1, ENSG00000236318, OR55B1P, PPIAP76, MIF, CISD3, BLZF1, NUS1, AC015726.1, SAT1-DT, LINC01239, CRAMP1, CMPK2, RN7SL813P, ATP6AP1, RN7SKP103, SMIM7,
TRIM44, CDK17, ENSG00000229647, ATP5MJ, AC092653.1, NTMT1, AC092142.2, VN1R38P, ENSG00000237620, TWF1, SARS2, ENSG00000253819, TBC1D16, FDX2, SLC6A15, ENSG00000272269, UBXN10-AS1, KIF15, C1orf105, LINC01875, RETREG1, LINC02209, FOSL2-AS1, TAL2, PPP2R5E,
THAP9, STK33, SMAD3, MAP3K1, RASA3, SMIM1, ENSG00000204055, ANO9, ENSG00000187534, USP4, NAV3, MAP2, PCSK9, CCDC125, MOGAT2, TMEM260, PRKRIP1, FHIP2A, ENOX2, RHBDF1, ZNF543, FANCD2OS, ZBP1, ENSG00000283246, LDB3,
PLEK2, YAP1-DT, HOXA3, UBTFL10, ACKR2, UNK, MSANTD4, SPINK13, LINC01915, LY75-CD302, ELOVL3, SDR42E1, PITPNM3, ENSG00000213148, CCT8, ARHGAP18, LINC01376, ENSG00000268279, MRFAP1, LOC124903074, AFF1, ENSG00000251159, UBP1, PAPOLA, NOD1,
GASK1B-AS1, ENSG00000183514, PGRMC2, LINC00513, H3C6, ENSG00000275634, SNORA17B, ZNF25, CTNNA3, RECQL4, RANBP9, AL117332.1, FDX1, RNA5SP371, HSD11B1L, GEMIN7, WASL-DT, CEACAM6, COPS7B, DMWD, LOC100506405, PIP4K2B, HCG15, GPR146, ZNF219,
CHCHD7, MLLT6, TMEM237, H2AC11, SBNO1-AS1, TBC1D22B, AC005323.1, RCAN2, FMO9P, ITGA3, GRB14, OR10J2P, ASCC2, ENSG00000263096, LINC01807, FKBP4, ZNF224, ST8SIA3, ZNF276-AS1, KIAA0408, TMEM17, MIR623, LINC00706, PLS1, ST3GAL3,
HEMK1, OCRL, LOC124900285, CFH, SWAP70, ENSG00000272259, APPL1, LOC101929698, ENSG00000267395, OVGP1, CRYBG1, MMP1, PLCXD2, LTA4H, E2F2, STT3A, ENSG00000279885, C15orf62, PRKG1-AS1, ZNF22-AS1, DDX27, TRPM4, AC018730.1, KLC4, ZFAND1,
SHTN1, MT-ND1, LINC00536, AC092546.1, GLI4, PIK3CA, AC027682.6, POR, NHSL1, ENSG00000235685, SMCHD1, SCNN1G, AP001596.1, POMT2, ZC3H11A, MAP2K5, EIPR1, ALG1L1P, ALG10, DIMT1, ENSG00000251638, ENSG00000253434, TMEM232, PIK3CDP1, CMTR1,
ENSG00000272524, GADD45B, LINC01849, PDHA1P1, DLAT, RNU6-411P, FBXO48, MIR193B, GJB7, AC019197.1, AJUBA, NOP35P1, VEZF1, NUDT7, PIAS4, SMAD6, TTC17, VPS33B, SLC26A9, DCXR-DT, RASL11B, ENSG00000279139, FAH, RAB3GAP2, CNOT6,
YWHAH, PNPLA2, THRAP3, BNIP3, AL592295.4, PARAIL, ITGB1BP1, GRIPAP1, HIC1, AL391704.1, MLST8, LOC124903931, FKBP1B, ENSG00000279744, IFNAR2, UBE2Q2, ACADM, DIDO1, JAKMIP2, ASCL2, RNA5SP152, ENSG00000259023, HSD17B12, MIR3189, RAB42,
ENSG00000230084, SPRED2, MCOLN1, ENSG00000230309, AC016831.1, AL034428.1, GPRC5A, MIEF1, ZNF451, C8orf58, COG5, ADCY3, TRMU, RANBP17, BST1, AL137127.1, TNFRSF21, NFIA-AS1, WDFY2, MBLAC2, MEIS1, SLC25A3, NSD2, ENTPD6, AL023806.1,
KAT7P1, NRP1, LMAN1L, RAD21, MIR3929, HNRNPA1, ELOF1, ENDOV, AC246787.2, ENSG00000276362, MT-TL2, LCORL, LOC124900490, SLFN12L, CAPNS1P1, ATF3, ABCB9, ENSG00000277602, ALKBH3-AS1, DAPL1, WDPCP, ENSG00000229666, ENSG00000230165, RNU6-246P, ENSG00000268858,
ENSG00000260282, TFB2M, ENSG00000258104, KCNN4, COL16A1, AAMDC, TEX22, ENSG00000164393, BTN3A3, ENSG00000197536, LGR5, STAU2, DIO2, NRAS, GALNT16, CRBN, DNAJC9-AS1, FSD1, THOC7-AS1, CRYZ, AC010983.1, ACTR10, HMGB2, AL592430.2, RABGAP1,
SNRPA1, EPHX2, RAET1E, MDH1B, RNU6-806P, ZBTB45, CROCC, LINC00682, RFESD, CLEC16A, LOC101929106, COG4, ZNF266, RIMOC1, TUBB8, LDHD, IDH1-AS1, CLU, AC010198.1, PEX13, CTSE, ENSG00000265257, AC078802.1, ZFYVE9, MED15,
ANXA8, AP002478.2, TRD-AS1, UGT2B17, ENSG00000253320, TCERG1, RWDD3-DT, OTUD4, RPL18AP14, A2M-AS1, ZNF474, SLC4A4, SCARNA16, ALKBH4, ENSG00000253086, RFC1, MINCR, ENSG00000240524, RPL37, LINC02024, POU3F2, ENSG00000229609, AL162595.2, TTC27, RPS6KA4,
ANP32B, TRIO, SEPTIN2, PMP22, MAPK6-DT, ENSG00000231160, CREB3L2-AS1, DNAJC10, PPP1R14B, LOC100506235, AP4S1, LFNG, PKP3, SSH1, SCOC, AC007638.1, CAGE1, GRAMD1A, AC015802.3, UBE2Q1, EIF4G3, HTATIP2, SS18, LAMA4, POLR2I,
STPG1, LRIG1, DYNLL2-DT, ENSG00000267477, SPRYD7, CDK6-AS1, ENSG00000225078, MBOAT1, ZFP30, STAT4, MSH5-SAPCD1, GRHL2, DNPH1, AGR2, SLC47A2, TANGO2, MICAL3, HYI, SPAG4, ENSG00000249049, CISD1, MPV17, ZC3H3, MTERF4, CCNB1IP1,
BRD2, IFT57, KRT6B, LOXL1-AS1, SERBP1, LPCAT4, TMCO6, MPPE1, SYNE3-AS1, PARD3, AP001269.4, LOC101928994, TRIM60P1Y, LOC101928708, MICB, HCG9, KATNA1, SLC43A1, ALDH1A2, PATL2, COG2, SCTR-AS1, UBXN4, ZNF544, ACER1,
DSG3, HELT, ENPP4, CELF1, PHF10, SUGT1, INPP5D, PTPN6, GS1-24F4.2, ENSG00000255730, GOLPH3, CHMP4A, PFAS, RABGGTB, ITGA6, ENSG00000254860, CEP112, RAP2C-AS1, AL512274.1, ABHD14A, DTNA-AS1, ENSG00000261227, OIP5, PRELID2, LINC01303,
CFAP61, PTTG1IP, RALB, TRGJP, AC092920.1, MYO9A, COL4A6, IFI27L1, ENSG00000124224, TNFAIP3, NBPF1, CEACAM19, SNX8, VPS41, ABCC5, PIGM, AC087623.1, OSBPL8, AC034102.6, RN7SKP283, KNL1, S1PR4, DSG2, BACE1, STOML1,
OR5P3, PARLP1, LOC124900228, PLAG1, FANCA, AC013451.2, ALG12, REV3L, MTRF1L, AC012306.2, LINC02957, RNU6-563P, ZNF737, LOC124902769, OTUD7A, PTPRF, PROM2, ZKSCAN2, ESYT3, ENSG00000273129, GLB1L, ATG4A, OLFM2, AC122683.1, NFIB-AS1,
CRLF2, BTBD1, DENND3, NCAM1, ENSG00000239500, SGSM3, SOAT1, LOC105370764, MIR8063, RSBN1, PI4K2A, NANOS3, ELOB, CHI3L1, NARS2, ATP1A1-AS1, POLR2J4, AL109945.1, NDEL1, AL161729.1, ENSG00000260782, MCM7, ZNF252P-AS1, RPL10P7, PDE4A,
WDR41, M6PR, RPL8P4, SYNRG, TNRC6C, ENSG00000261420, EDC4, MT-TE, MIR638, ENSG00000233509, LINC01553, ENSG00000228327, MTTP, ENSG00000267699, ARFGEF2, MAN1C1, TSTD1, CFLAR-AS1, RN7SL299P, ADM, ATG16L1, CDC50A, WASHC2FP, RBM17, SH3BGRL2,
ENSG00000272714, MTCL2, TMPRSS11F, ENSG00000249686, ATAD3C, C4orf54, TMEM51, ENSG00000223401, ZFP14, ENSG00000249679, ZNF816-ZNF321P, KRT18P57, PTGFR, ENSG00000237389, ARHGAP31-AS1, KCNJ1, RGS16, KMT2E, AL078645.1, NEMF, KDM6B, TUBD1, FGF1, PTGES2-DT, LINC02639,
APLP2, LOC124906145, NUP133, STK32C, MIR3926-2, ALDH1B1, STAT1, SUGCT-AS1, BCL7C, DUS2, TNNT2, ENSG00000278678, ANKRD17, IPO11, AL118558.3, ENSG00000248350, DKK1, SLC41A3, C19orf53, AC079447.1, CDS1, LINC02844, MIR1273C, PRXL2C, ENSG00000273724,
SLCO1A2, AP3S2, ENSG00000214759, PSAPL1, ENSG00000228791, RESF1, ENSG00000242154, SOST, ZC3H12A, CSTF3, COX10-DT, THNSL2, AC048383.1, XPR1, FIBP, ENSG00000283270, CEP83-DT, DDRGK1, ENSG00000265008, ENSG00000256098, ADAMTS3, H1-1, EGFLAM-AS5, DGKD, RPL26,
COL6A4P1, EIF3H, FFAR2, LRRC24, B3GALNT2, INTS14, ENSG00000264914, PET117, AC010387.1, ENSG00000258711, NR4A2, BANK1, CENPO, RPL7AP26, AC131934.1, UBXN8, ENSG00000254638, STRC, KIAA0930, CAVIN2, LINC02130, SMARCAD1-DT, ENSG00000262633, GGNBP2, SIRT6,
MT-RNR2, ENSG00000227959, RN7SL1, SERPINE1, AC026462.4, ENSG00000230641, DHRS4L1, PNPLA8, MIR4675, MT-TP, EXOSC5, PLEKHF1, RN7SL333P, H2AC4, COX7A2L, SELENOM, ZNF282, SLC5A1, ADORA3, MYC, AP001970.1, MAPK10, MRTFB, ENSG00000262703, DIO3OS,
CACNA1H, NDUFS4, LTN1, PANK2, ENSG00000267299, INSL5, LOC124905258, RNU7-57P, ENSG00000261029, ENSG00000270896, HLA-DMA, TELO2, ADIPOR2, ENSG00000233805, UBE3A, PRH1, OTULIN-DT, LIMS1, RNH1, ENSG00000224482, ENSG00000275944, ENSG00000254842, ZNF205, EMP1, AC084262.1,
RAB31, TIA1, TRAPPC8, AL353801.3, RPL21P12, TMEM169, SRP72, RNF144B, ZSCAN5C, ANO3, PDXDC1, ZNF106, UTP25, JAKMIP1-DT, NKAIN2, SMARCD1, RNU6-1093P, PA2G4, ABI3BP, ZFYVE1, AC012360.2, SHKBP1, NDP, SH3GL1, GPAT3,
ENSG00000265028, BLTP2, SIX2, TMED7-TICAM2, LINC00612, CD276, CALR, FOSL2, USP40, CLMB, RNF207, AL590705.1, RINL, ENSG00000165121, MIR3681HG, RAD23A, CCDC61, SLC2A14, HIBCH, FOXRED1, FIBIN, ENSG00000231747, SNORD118, H2AC7, ACSM1,
ENSG00000280217, AC011468.5, TRBV12-2, NUDT4, WDR26, DPP4, AKAP8, LOC105369908, SNAP25-AS1, MRPS18C, CCDC15, LOC124900275, CDV3, ZNF704, AZGP1P2, MYO18B, MRPL39, G2E3-AS1, USP7, AL137060.3, YBX2, CAPN2, WWC2-AS1, CYP4V2, AC012615.1,
MIR1206, CCDC190, ENSG00000255568, TFF2, ENSG00000266304, ZNF350, GNB5, AC135782.3, PON3, CENATAC, CCDC169, ENSG00000205018, ENSG00000274605, UGT2B28, RPS6P8, MTHFD1L, KCNH1, ENSG00000280140, ENSG00000273721, ZNF385D-AS2, RCCD1, NOX5, LINC02643, AC068790.6, SMG5,
AC104532.2, CDIPT, ROR2, PPP6R3, MIR7973-1, HECTD1, SNRNP200, ENSG00000253630, MARCHF10-DT, LOC124900409, MIA3, MT-TG, RNF111, IL31RA, TBC1D12, ENSG00000279865, LOC124900356, LSM7, ENSG00000214121, ACADVL, MACROD1, AL645939.4, FAM21EP, ARAP1, ZYX,
KCNJ4, CTPS1, ENSG00000274197, REXO2, NRBP1, NAXE, H1-9P, AC116312.1, ATL2, IDO1, DHRS4-AS1, ENSG00000272273, TIMM10, KANK3, ENSG00000237987, C12orf60, ZWILCH, DLD, ENSG00000245958, POLR2C, AC005786.2, SLC35G1, AC004053.1, CLDN8, AL137026.1,
ENSG00000255045, EYA3, STEAP1, COA6-AS1, ENSG00000234775, AC104653.2, BHLHA15, RPL21P1, CGRRF1, PSPH, ENSG00000283269, AC010504.1, COA8, ZDHHC1, CDK4, ENG, RNF149, ENSG00000218180, PARD6B, ZNF268, ENSG00000253172, SFXN5, COX5A, ENSG00000248515, DEPDC4,
AC004492.1, AAK1, ENSG00000261760, SH3KBP1, RN7SL774P, PSAT1, CEP135, ENSG00000257345, KIF16B, EEF1DP5, METRNL, DNAL4, USP1, TMEM14A, AC025576.2, MELK, SLC9B1, BTD, TRAPPC2B, KLHDC9, ASF1B, TGFB2, TOM1L2, LOC105370969, ENSG00000246263,
C5orf24, PRELID1, SRF, GIMAP2, LINC01932, EFHC2, DEPP1, RNF212B, MYH9, UBE2R2-AS1, HIF1AN, FGD4, JADE2, SMG1, HAUS8, GPR155, ANKRD36C, ENSG00000264545, STRBP, ANKRD6, LOC100996437, ENSG00000233081, H2BC21, GNLY, TIFA,
PALLD, RNY3P7, DCAKD, AC073842.1, PPEF1, CPSF4, AMOTL2, Metazoa_SRP, ENSG00000255311, PCGF5, ENSG00000256650, ACP2, ENPP3, FLACC1, ENSG00000215409, LINC01508, DAP-DT, PLXNB2, SULT2B1, VPS37B, LRRC14, ADGRE3, ALDOA, MIR301A, FGFR1OP2,
POLR3G, ATAD1, ENSG00000259164, DDAH1, TMEM245, PREP, JOSD1, VARS2, LOC124904411, WWC3, DNAJA4, IFITM3, NCKAP5L, ZNF10, PCNX2, PIGB, NTM-AS3, SERINC5, MRPL38, CREBL2, TMEM242, ENSG00000279992, ENSG00000254286, SCAF8, EEF1A1,
ZCCHC14, TMEM120B, POLD4, PIAS2, UBL7, ERBIN, AC026620.1, AC016885.1, ENSG00000259943, SRSF5, RABEPK, ENSG00000234927, ENSG00000227634, PCED1B-AS1, CDA, ENSG00000260404, ARRB2, USP43, SYS1-DBNDD2, TTYH2, LINC00951, TMX2-CTNND1, ENSG00000270969, GRN, RPS11,
ENSG00000214289, JOSD2, CALCP, ENSG00000239332, AC131009.2, FBXO5, FAM20B, TBX1, MRPL13, AVL9, DDX59-AS1, FAM8A1, AC009486.1, SPECC1-DT, ERMARD, RNU6ATAC32P, CTSF, TPT1, CCDC88B, MRTO4, ENSG00000267334, P3H4, BICDL1, INSIG1, ANKRD10,
PML, HSPB2-C11orf52, Z99572.1, IGSF5, ENSG00000223899, ENSG00000256276, RGMB, BICC1, TREX2, PARP6, RTF1, ACTN1, LINC00504, SHF, ADRA1D, RNU6-170P, IFT38, NDUFAB1, GINS3, CREB1, MANEAL, RNU6-993P, TP53BP1, ZNF611, MTND4P16,
TNRC6A, FMO1, CEMIP2, SLC28A2, DNAJC22, ENSG00000277129, FOXRED2, ENSG00000275559, ENSG00000250247, NAA80, ENSG00000277188, EEPD1, ARFIP1, SLC60A2P1, CTDSPL2, MTRES1, AL669970.2, WDFY1, GIGYF2, SLC67A1, BLOC1S3, SDE2, MITD1, CARHSP1, ENSG00000232059,
TCL1A, TMEM47, ADIPOR1, PSME3, MRPL46, FGD3, PDE4D-AS1, DYNC1LI2-DT, PKMYT1, AC008406.3, SPRING1, DIAPH2, MARVELD1, PTTG1, TRIM13, ENSG00000237892, AL355112.1, CYB5R2, ENSG00000249898, AL033381.2, SPINK8, C4BPA, FANK1, PLCL2, MIR5702,
LINC01273, CCNA2, USP36, GFM2, AC007998.4, DLGAP4-AS1, ACTR3C, CYP26B1, RNU6-616P, COX6B2, COL14A1, MIR4774, AL122125.1, GATA3, ENSG00000164053, PTDSS2, GAPDHP22, HINT1, COX19, HNF4G, CHRNB4, FAM199X, RAET1G, TMEM26-AS1, DEGS1,
ENSG00000259265, AC027449.1, FAM149A, NTAN1, ZDHHC5, DDX60L, PROSER1, ENSG00000225365, ASB18, SLC7A8, ENSG00000254483, ENSG00000231881, TRIM52, EXOSC1, XPA, FCHO2, CARS1, ENSG00000261242, AP001172.2, RAI14, ENSG00000253887, MARVELD2, ACSS3, ENSG00000256748, PCLO,
ENSG00000280229, UHRF1, JDP2, NMU, RNU2-54P, PHF7, UQCC1, KRT18P13, LNX1-AS1, LYRM2, ENSG00000272734, TEX264, LOC124900305, SEMA4F, HNF4A, MAP2K2, RNU6-673P, ENSG00000218198, KDF1, CCNK, ENSG00000278965, GAB1, ENSG00000279121, RPS12, ENSG00000275359,
AC008957.3, TBC1D15, MIR5695, ENSG00000254314, ESD, ENSG00000270868, SYPL1, PPM1L, ENSG00000279320, SRCAP, KRT18P53, MAGOH-DT, KAT6A, SLC35A2, IARS1, VTN, NUTM1, NFKB2, KRABD1-AS1, SPMAP2, PITRM1, ISG15, RUFY3, DELE1, RSPO1,
FBRSL1, MPC2, AL136982.7, ITGA9-AS1, SNORD101, COQ8A, HBP1, NAT1, CUL2, TASP1, XPO6, ARHGEF40, SLC9D1, DNMBP, TMEM79, SPOCK3, AC010273.2, LDB1, ENSG00000275017, SEMA3F, CAPN1, UBE2F, RANBP2, ZSCAN16-AS1, B3GNT4,
ENSG00000242136, POLE4, SAMD14, TFF1, ENSG00000257839, SLC22A5, BMPR1A, MIR1538, AC007403.1, ENSG00000280303, CTNS, HUWE1, GORASP2, FAM171B, LINC00458, MGAT4A, IGFBP5, HOMER2, DBNL, PDE2A, SCRIB, WDR1, PFKFB4, AC124067.2, ENSG00000196605,
LOC100421870, HOOK2, ENSG00000270192, PLIN2, AC105206.1, CRYGC, ADGRV1, HNRNPH1, THRA, AC018442.2, RPL6P27, GIT1, ENSG00000274817, RNVU1-2A, BRI3, AC010654.1, HMGB1P50, NXPE3, ZNF256, FAM177B, RNF139, KIAA0232, RNU4-72P, ZBTB44, GMEB1
